negative regulation of relaxation of cardiac muscle
Homo sapiens, Gene Ontology annotations

Any process that stops, prevents or reduces the frequency, rate or extent of relaxation of cardiac muscle.

Identifier: GO:1901898
Synonyms: down regulation of relaxation of cardiac muscle; down-regulation of relaxation of cardiac muscle; downregulation of relaxation of cardiac muscle
Parent terms: is a negative regulation of relaxation of muscle; is a regulation of relaxation of cardiac muscle
Regulates: negatively regulates relaxation of cardiac muscle
Aspect: biological process
Evidence codes: ISS sequence or structural similarity

Genes annotated directly (2):
- PDE4D (phosphodiesterase 4D): involved in, ISS (occurs in regular ventricular cardiac myocyte)
- PDE4B (phosphodiesterase 4B): involved in, ISS (occurs in regular ventricular cardiac myocyte)
